Pathway: Histidine Metabolism
Species: Mus musculus
Database: SMPDB, Enrichment Map gene sets
Identifier: SMP0000044
Note: members projected from human orthologs

Genes (17):
Aldh2, Aldh3a1, Amdhd1, Aoc1, Carnmt1, Carns1, Cndp1, Cndp2, Ftcd, Hal, Hars1, Hars2, Hdc, Hnmt, Maoa, Prmt3, Uroc1
